# positive regulation of protein localization to membrane

Organism: Xenopus tropicalis
Source: Gene Ontology annotations
Aspect: biological process
Evidence codes: IEA electronic annotation

Any process that activates or increases the frequency, rate or extent of protein localization to membrane.

Genes annotated directly (1):
- pkp1 (plakophilin 1): acts upstream of or within, IEA

Further genes annotated to more specific terms (5):
stac3, stac, pgm1, stac2, cnst

Identifier: GO:1905477
Synonyms: positive regulation of protein localisation in membrane; positive regulation of protein localization in membrane; up regulation of protein localisation in membrane; up regulation of protein localization in membrane; up regulation of protein localization to membrane; up-regulation of protein localisation in membrane
Parent terms: is a positive regulation of cellular process; is a positive regulation of protein localization; is a regulation of protein localization to membrane
Regulates: positively regulates protein localization to membrane
Child terms with annotated genes: positive regulation of protein localization to plasma membrane (4); positive regulation of protein localization to ciliary membrane (1)
